Disease: Dandy-Walker syndrome
Species: Mus musculus
Database: Alliance of Genome Resources disease annotations
Description: A cerebellar disease that is characterized by hypoplasia and upward rotation of the cerebellar vermis and cystic dilation of the fourth ventricle.
Identifier: DOID:2785
Synonyms: atresia of foramina of Magendie and Luschka; Dandy-Walker complex; Dandy-Walker deformities; Dandy-Walker deformity; DWS; familial Dandy-Walker syndrome
Parent terms: is a hydrocephalus; is a syndrome; is a cerebellar disease; is a Nervous System Malformations
Child terms with annotated genes: Ritscher-Schinzel syndrome (4); syndromic X-linked intellectual disability 5 (1); Dandy Walker Cyst (1)
Evidence codes: IEA electronic annotation; TAS traceable author statement

Associated genes (3):
- Zfp423 (zinc finger protein 423): implicated, TAS (Zfp423<nur12>) PMID:17151198
- Zic1 (zinc finger protein of the cerebellum 1): implicated, TAS (Zic1/Zic4<tm1Kjmi>) PMID:15338008 | implicated via orthology, IEA based on ZIC1 (Hsa)
- Zic4 (zinc finger protein of the cerebellum 4): implicated, TAS (Zic1/Zic4<tm1Kjmi>) PMID:15338008

Further genes annotated to more specific terms (6):
Ap1s2 Ccdc22 Dpysl5 Nphp3 Vps35l Washc5
